# PRRX1 (paired related homeobox 1)

Organism: Homo sapiens
Source: TransmiR v3, literature

Activated microRNAs (2):
- hsa-mir-424: BT549, ChIP, Luciferase reporter assay; PMID 31712603
- hsa-mir-503: BT549, ChIP, Luciferase reporter assay; PMID 31712603
